FGD4 (Homo sapiens): relations recorded in MSigDB transcription factor motif sets

FGD4 has its expression controlled by FOXO4; LEF1; NR3C1; POU2F1; RFX1; RUNX1; SOX9; TAL1; TCF3; TCF4; TFCP2; TP53.